GO term: respiratory chain complex
Species: Bos taurus
Database: Gene Ontology annotations
Description: Any protein complex that is part of a respiratory chain.
Identifier: GO:0098803
Synonyms: respirasome
Parent terms: is a protein-containing complex
Child terms with annotated genes: proton-transporting ATP synthase complex (28); respiratory chain complex I (59); respiratory chain complex II (succinate dehydrogenase) (5); respiratory chain complex III (12); respiratory chain complex IV (38)
Aspect: cellular component
Evidence codes: IBA biological aspect of ancestor; IEA electronic annotation

Genes annotated directly (2):
- UQCRC1 (ubiquinol-cytochrome c reductase core protein 1): part of, IEA
- UQCRH (ubiquinol-cytochrome c reductase hinge protein): part of, IEA

Genes annotated directly: part of, IBA (6):
- A0A3Q1LGX7
- COX7A1 (cytochrome c oxidase subunit 7A1)
- COX7A2 (cytochrome c oxidase subunit 7A2)
- LOC132343906 (cytochrome c oxidase subunit 7A2, mitochondrial-like)
- LOC132346172 (cytochrome c oxidase subunit 7A2, mitochondrial-like)
- STMP1 (short transmembrane mitochondrial protein 1)

Further genes annotated to more specific terms (135):
LOC132343201, NDUFA6, COX5B, E1BAV7, ND1, NDUFA8, LOC788745, ATP5MC1, COX3, ND4, CYC1, ND6, NDUFB11, COX7A2L, A0A3Q1MQG7, A0ABI0NMN6, A0A3Q1M1C3, NDUFA7, UQCRFS1, NDUFAB1, NDUFA12, E1BMY1, A0A3Q1M7H9, ATP5MJ, COX6B2,
COX6C, ND4L, NDUFA2, COXFA4, ATP5PB, NDUFV2, UQCRQ, COX8A, A0A3Q1MZQ1, NDUFS1, COX5A, CYTB, COX6B1, NDUFC1, NDUFA3, COX7B, A0A3Q1M6L2, ATP5MC2, A0A3Q1M728, A0A3Q1M7G3, A0ABI0NZB8, COX7C, A0AAA9TSU6, ATP5MC3, NDUFA5,
G3MZ04, NDUFS4, F1MB80, NDUFA1, COX1, ATP5MK, NDUFA13, NDUFA9, A0A3Q1LZR6, NDUFB9, NDUFB1, ATP5ME, NDUFB5, A0A3Q1M132, NDUFS5, A0A3Q1MCJ8, F1MFF5, LOC132344161, COX6A1, COX6A2, ND2, NDUFAF2, NDUFV1, LOC101906178, A0AAA9SEY3,
ATP5F1C, NDUFA11, COX4I2, MT-ND5, COX4I1, ATP5PD, COX8B, NDUFC2, LOC132343315, ND5, LOC783202, LOC132345003, ATP5MF, ATP5F1E, NDUFB7, A0A3Q1LFL6, ATP5F1B, UQCR10, LOC101903567, UQCRB, NDUFS2, LOC101906916, A0A3Q1LTU9, NDUFB10, NDUFA10,
A0A3Q1LKB8, COX2, ATP5MG, LOC132345191, NDUFB4, MT-ND1, ATP5PF, NDUFS7, NDUFB6, NDUFV3, NDUFS6, NDUFB3, ATP5F1A, NDUFS8, MT-CO1, ATP8, ND3, LOC101906743, NDUFB8, ATP6, SDHB, A0ABI0P6Y4, NDUFS3, NDUFB2, ATP5F1D,
ATP5PO, UQCR11, A0AAA9S5Y6, UQCRC2, SDHA, LOC101904690, MT-CO3, SDHD, LOC132343845, SDHC
